# decreased crossover junction endodeoxyribonuclease activity

Organism: Schizosaccharomyces pombe
Source: PomBase single-locus phenotype annotations

A molecular function phenotype in which the observed rate of crossover junction endodeoxyribonuclease activity is decreased.

Genes whose perturbation gives this phenotype (1):
- cce1 (cruciform cutting endonuclease Cce1): cce1-D226N (amino_acid_mutation, Not assayed or wild type, Enzyme assay data) PMID:9837990

Identifier: FYPO:0003767
Synonyms: reduced crossover junction endodeoxyribonuclease activity
Parent terms: is a decreased catalytic activity; is a abnormal crossover junction endodeoxyribonuclease activity
